# ELF1 (E74 like ETS transcription factor 1) (part 2 of 9)

Organism: Homo sapiens
Source: GTRD 20.06
Method: at least one ChIP-seq meta-cluster of the factor in the promoter, -1000 to +100 bp from the transcription start site

Bound genes, continued:
AP006621.1, AP006621.4, AP006623.1, AP006748.1, AP1AR, AP1B1, AP1G1, AP1G2, AP1M1, AP1M2, AP1S1, AP1S2, AP1S3, AP2A1, AP2A2, AP2B1, AP2M1, AP2S1, AP3B1, AP3B2, AP3D1, AP3M1, AP3M2, AP3S1, AP3S2,
AP4B1, AP4E1, AP4M1, AP4S1, AP5B1, AP5M1, AP5S1, AP5Z1, APAF1, APBA1, APBA2, APBA3, APBB1, APBB1IP, APBB2, APBB3, APC, APC2, APCDD1, APCDD1L, APCDD1L-DT, APEH, APEX1, APEX2, APH1A,
APH1B, API5, APIP, APLF, APLNR, APLP1, APLP2, APMAP, APOA2, APOB, APOBEC1, APOBEC3A, APOBEC3B, APOBEC3C, APOBEC3D, APOBEC3F, APOBEC3G, APOBEC3H, APOBR, APOC1, APOC2, APOC3, APOE, APOF, APOH,
APOL1, APOL2, APOL3, APOL4, APOL6, APOLD1, APOLTP, APOM, APOO, APOOL, APP, APP-DT, APPBP2, APPL1, APPL2, APRG1, APRT, APTR, APTX, AQP1, AQP10, AQP11, AQP3, AQP4, AQP4-AS1,
AQP5, AQP6, AQP7, AQR, AR, ARAF, ARAP1, ARAP2, ARAP2-AS1, ARAP3, ARB2A, ARC, ARCN1, AREG, AREL1, ARF1, ARF3, ARF4, ARF5, ARF6, ARFGAP1, ARFGAP2, ARFGAP3, ARFGEF1, ARFGEF1-DT,
ARFGEF2, ARFGEF3, ARFIP1, ARFIP2, ARFRP1, ARG2, ARGLU1, ARHGAP1, ARHGAP10, ARHGAP11A, ARHGAP11B-DT, ARHGAP12, ARHGAP15, ARHGAP17, ARHGAP18, ARHGAP19, ARHGAP19-SLIT1, ARHGAP20, ARHGAP21, ARHGAP22, ARHGAP23, ARHGAP24, ARHGAP25, ARHGAP26, ARHGAP27,
ARHGAP27P1-BPTFP1-KPNA2P3, ARHGAP28, ARHGAP29, ARHGAP29-AS1, ARHGAP30, ARHGAP31, ARHGAP31-AS1, ARHGAP32, ARHGAP33, ARHGAP4, ARHGAP40, ARHGAP42, ARHGAP42-AS1, ARHGAP44, ARHGAP45, ARHGAP5, ARHGAP8, ARHGAP9, ARHGDIA, ARHGDIB, ARHGDIG, ARHGEF1, ARHGEF10, ARHGEF10L, ARHGEF11,
ARHGEF12, ARHGEF16, ARHGEF17, ARHGEF17-AS1, ARHGEF18, ARHGEF19, ARHGEF2, ARHGEF2-AS1, ARHGEF2-AS2, ARHGEF25, ARHGEF26, ARHGEF26-AS1, ARHGEF28, ARHGEF3, ARHGEF33, ARHGEF37, ARHGEF38, ARHGEF39, ARHGEF4, ARHGEF4-AS1, ARHGEF40, ARHGEF6, ARHGEF7, ARHGEF7-AS2, ARHGEF9,
ARID1A, ARID1B, ARID2, ARID3A, ARID3B, ARID3C, ARID4A, ARID4B, ARID5A, ARID5B, ARIH1, ARIH2, ARK2C, ARK2N, ARL1, ARL10, ARL11, ARL13B, ARL14EP, ARL15, ARL16, ARL2, ARL2-SNX15, ARL2BP, ARL3,
ARL4A, ARL4C, ARL4D, ARL5A, ARL5B, ARL5C, ARL6, ARL6IP1, ARL6IP4, ARL6IP5, ARL6IP6, ARL8A, ARL8B, ARL8BP1, ARLN, ARMC1, ARMC10, ARMC12, ARMC2, ARMC3, ARMC5, ARMC6, ARMC7, ARMC8, ARMC8P1,
ARMC9, ARMCX2, ARMCX3, ARMCX4, ARMCX5, ARMCX5-GPRASP2, ARMCX6, ARMH1, ARMH3, ARMH4, ARNT, ARPC1A, ARPC1B, ARPC2, ARPC3, ARPC4, ARPC4-TTLL3, ARPC5, ARPC5L, ARPIN, ARPIN-AP3S2, ARPP19, ARPP21, ARRB1, ARRB2,
ARRDC1, ARRDC1-AS1, ARRDC2, ARRDC3, ARRDC3-AS1, ARRDC4, ARSA, ARSB, ARSD, ARSF, ARSG, ARSI, ARSJ, ARSK, ARSL, ART1, ART3, ART5, ARTN, ARV1, ARVCF, ARX, AS3MT, ASAH1, ASAH2B,
ASAP1, ASAP2, ASAP3, ASB1, ASB13, ASB15-AS1, ASB16-AS1, ASB2, ASB4, ASB6, ASB7, ASB8, ASB9, ASCC1, ASCC2, ASCC3, ASCL2, ASF1A, ASF1B, ASGR1, ASGR2, ASH1L, ASH2L, ASIC1, ASIC2,
ASIC3, ASIC4, ASL, ASMER1, ASNS, ASNSD1, ASPDH, ASPG, ASPH, ASPHD1, ASPHD2, ASPM, ASPNAT, ASPSCR1, ASRGL1, ASS1, ASTE1, ASTL, ASTN1, ASTN2, ASXL1, ASXL2, ASXL3, ASZ1, ATAD1,
ATAD2, ATAD2B, ATAD3A, ATAD3B, ATAD3C, ATAD5, ATAT1, ATCAY, ATE1, ATF1, ATF2, ATF3, ATF4, ATF5, ATF6, ATF6-DT, ATF6B, ATF7, ATF7-NPFF, ATF7IP, ATF7IP2, ATG10, ATG101, ATG12, ATG13,
ATG14, ATG16L1, ATG16L2, ATG2A, ATG2B, ATG3, ATG4A, ATG4B, ATG4C, ATG4D, ATG5, ATG7, ATG9A, ATG9B, ATIC, ATL1, ATL2, ATL3, ATM, ATMIN, ATN1, ATOH1, ATOH8, ATOSA, ATOSB,
ATOX1, ATP10A, ATP10B, ATP10D, ATP11A, ATP11B, ATP11C, ATP13A1, ATP13A2, ATP13A3, ATP13A4, ATP1A1, ATP1A1-AS1, ATP1A3, ATP1A4, ATP1B1, ATP1B3, ATP23, ATP2A1, ATP2A1-AS1, ATP2A2, ATP2A3, ATP2B1, ATP2B1-AS1, ATP2B2,
ATP2B3, ATP2B4, ATP2C1, ATP2C2, ATP4A, ATP5F1A, ATP5F1B, ATP5F1C, ATP5F1D, ATP5F1E, ATP5IF1, ATP5MC1, ATP5MC2, ATP5MC3, ATP5ME, ATP5MF, ATP5MF-PTCD1, ATP5MG, ATP5MJ, ATP5MK, ATP5PB, ATP5PD, ATP5PF, ATP5PO, ATP6AP1,
ATP6AP1-DT, ATP6AP2, ATP6V0A1, ATP6V0A2, ATP6V0A4, ATP6V0B, ATP6V0C, ATP6V0CP3, ATP6V0D1, ATP6V0D1-DT, ATP6V0E1, ATP6V0E2, ATP6V0E2-AS1, ATP6V1A, ATP6V1B1-AS1, ATP6V1B2, ATP6V1C1, ATP6V1C2, ATP6V1D, ATP6V1E1, ATP6V1E2, ATP6V1F, ATP6V1G1, ATP6V1G2, ATP6V1G2-DDX39B,
ATP6V1H, ATP7A, ATP7B, ATP8A1, ATP8A2, ATP8B1, ATP8B1-AS1, ATP8B2, ATP8B3, ATP8B4, ATP9A, ATP9B, ATPAF1, ATPAF2, ATPSCKMT, ATR, ATRAID, ATRN, ATRNL1, ATRX, ATXN1, ATXN10, ATXN1L, ATXN2, ATXN2-AS,
ATXN2L, ATXN3, ATXN7, ATXN7L1, ATXN7L2, ATXN7L3, ATXN7L3-AS1, ATXN7L3B, AUH, AUNIP, AUP1, AURKA, AURKAIP1, AURKB, AURKC, AUTS2, AVEN, AVIL, AVL9, AVP, AVPI1, AVPR1A, AVPR1B, AVPR1B-DT, AVPR2,
AXDND1, AXIN1, AXIN2, AXL, AZGP1, AZGP1P2, AZI2, AZIN1, AZIN2, AZU1P1, B2M, B3GALNT1, B3GALNT2, B3GALT1-AS1, B3GALT4, B3GALT5, B3GALT5-AS1, B3GALT6, B3GALT9, B3GAT1, B3GAT1-DT, B3GAT2, B3GAT3, B3GLCT, B3GNT2,
B3GNT3, B3GNT4, B3GNT5, B3GNT6, B3GNT7, B3GNT8, B4GALNT1, B4GALNT2, B4GALNT3, B4GALNT4, B4GALT1, B4GALT1-AS1, B4GALT2, B4GALT3, B4GALT4, B4GALT4-AS1, B4GALT5, B4GALT6, B4GALT7, B4GAT1, B4GAT1-DT, B9D1, B9D2, BAALC, BABAM1,
BABAM2, BACC1, BACE1, BACE2, BACH2, BAD, BAG1, BAG2, BAG3, BAG4, BAG5, BAG6, BAHCC1, BAHD1, BAIAP2, BAIAP2-DT, BAIAP2L1, BAIAP2L2, BAIAP3, BAK1, BAMBI, BANF1, BANK1, BANP, BAP1,
BARD1, BARHL1, BARHL2, BARX1, BARX2, BASP1, BASP1-AS1, BATF, BATF2, BATF3, BAX, BAZ1A, BAZ1A-AS1, BAZ1B, BAZ2A, BAZ2B, BAZ2B-AS1, BBC3, BBIP1, BBLN, BBOF1, BBOX1, BBOX1-AS1, BBS1, BBS10,
BBS12, BBS2, BBS4, BBS5, BBS7, BBS7-DT, BBS9, BBX, BCAM, BCAN-AS2, BCAP29, BCAP31, BCAR1, BCAR3, BCAS1, BCAS2, BCAS3, BCAS4, BCAT1, BCAT2, BCCIP, BCDIN3D, BCDIN3D-AS1, BCKDHA, BCKDHB,
BCKDK, BCL10, BCL11A, BCL11B, BCL2, BCL2A1, BCL2L1, BCL2L11, BCL2L12, BCL2L13, BCL2L14, BCL2L15, BCL2L2, BCL2L2-PABPN1, BCL3, BCL6, BCL6B, BCL7A, BCL7B, BCL7C, BCL9, BCL9L, BCLAF1, BCO2, BCOR,
BCORL1, BCR, BCRP2, BCRP8, BCS1L, BDH1, BDH2, BDKRB1, BDKRB2, BDNF, BDNF-AS, BDP1, BEAN1, BECN1, BEGAIN, BEND3, BEND5, BEND6, BEND7, BEST1, BEST3, BET1, BET1L, BEX1, BEX2,
BFAR, BFSP1, BHLHA15, BHLHE22-AS1, BHLHE23, BHLHE40, BHLHE40-AS1, BHLHE41, BICC1, BICD1, BICD2, BICDL1, BICDL2, BICRA, BICRA-AS2, BICRAL, BID, BIK, BIN1, BIN2, BIN3, BIRC2, BIRC3, BIRC5, BIRC6,
BIRC7, BISPR, BIVM, BKGD, BLCAP, BLK, BLM, BLMH, BLNK, BLOC1S1, BLOC1S2, BLOC1S3, BLOC1S4, BLOC1S5, BLOC1S5-TXNDC5, BLOC1S6, BLTP1, BLTP2, BLTP3A, BLTP3B, BLTP3B-DT, BLVRA, BLVRB, BLZF1, BMAL1,
BMAL2, BMERB1, BMF, BMI1, BMP1, BMP2, BMP2K, BMP2K-DT, BMP4, BMP6, BMP7, BMP8A, BMP8B, BMPER, BMPR1A, BMPR2, BMS1, BMS1P1, BMS1P4, BMS1P4-AGAP5, BNC1, BNC2, BNC2-AS1, BNIP1, BNIP2,
BNIP3, BNIP3L, BNIP3P22, BNIP3P39, BNIP5, BNIPL, BOC, BOD1, BOD1L1, BOLA1, BOLA2P3, BOLA3, BOLA3-DT, BOLL, BOP1, BORA, BORCS5, BORCS7, BORCS8, BPGM, BPHL, BPI, BPIFB1, BPIFB5P, BPNT1,
BPNT2, BPTF, BRAF, BRAP, BRAT1, BRCA1, BRCA2, BRCC3, BRD1, BRD10, BRD2, BRD3, BRD3OS, BRD4, BRD7, BRD7P2, BRD7P5, BRD7P7, BRD8, BRD9, BRF1, BRF2, BRI3, BRI3BP, BRICD5,
BRINP1, BRINP2, BRINP3, BRINP3-DT, BRIP1, BRIX1, BRK1, BRME1, BRMS1, BRMS1L, BROX, BRPF1, BRPF3, BRSK1, BRSK2, BRWD1, BRWD1P3, BRWD3, BSCL2, BSDC1, BSG, BSN, BSN-DT, BSPRY, BST1,
BST2, BSX, BTAF1, BTBD1, BTBD10, BTBD17, BTBD19, BTBD2, BTBD3, BTBD6, BTBD7, BTBD7P2, BTBD8, BTBD9, BTD, BTF3, BTF3L4, BTG1, BTG2, BTG2-DT, BTG3, BTG3-AS1, BTG4, BTK, BTN2A1,
BTN2A2, BTN2A3P, BTN3A1, BTN3A2, BTN3A3, BTNL12P, BTNL8, BTNL9, BTRC, BUB1, BUB1B, BUB3, BUD13, BUD13-DT, BUD23, BUD31, BX255925.1, BX284668.6, BX323046.1, BYSL, BZW1, BZW1-AS1, BZW2, C10orf143, C10orf53,
C10orf55, C10orf88, C10orf88B, C10orf90, C10orf95-AS1, C11orf16, C11orf21, C11orf24, C11orf52, C11orf58, C11orf65, C11orf68, C11orf71, C11orf87, C11orf91, C11orf96, C11orf98, C11orf98P3, C12orf42, C12orf43, C12orf56, C12orf57, C12orf60, C12orf75, C12orf76,
C14orf119, C14orf39, C14orf93, C15orf40, C15orf61, C15orf62, C16orf46, C16orf46-AS1, C16orf54, C16orf86, C16orf95, C16orf95-DT, C17orf100, C17orf107, C17orf113, C17orf114, C17orf58, C17orf67, C17orf75, C18orf32, C18orf54, C19orf12, C19orf25, C19orf33, C19orf38,
C19orf44, C19orf47, C19orf48P, C19orf53, C19orf67, C19orf73, C19orf81, C19orf84, C1D, C1GALT1, C1GALT1C1, C1GALT1C1L, C1orf105, C1orf116, C1orf122, C1orf159, C1orf167, C1orf174, C1orf198, C1orf21, C1orf21-DT, C1orf210, C1orf216, C1orf220, C1orf226,
C1orf35, C1orf50, C1orf52, C1orf53, C1orf54, C1orf56, C1orf74, C1orf87, C1QBP, C1QL1, C1QL3, C1QL4, C1QTNF1, C1QTNF12, C1QTNF6, C1QTNF8, C1QTNF9, C1RL, C1RL-AS1, C1S, C2, C20orf141, C20orf144, C20orf202, C20orf203,
C20orf204, C20orf96, C21orf58, C21orf91, C21orf91-OT1, C22orf15, C22orf23, C22orf39, C22orf42, C22orf46P, C2CD2, C2CD2L, C2CD3, C2CD4A, C2CD4B, C2CD4C, C2CD5, C2orf15, C2orf42, C2orf68, C2orf69, C2orf72, C2orf76, C2orf92, C3,
C3AR1, C3orf18, C3orf38, C3orf52, C3orf62, C3orf70, C3orf80, C3orf86P, C3P1, C4BPA, C4BPB, C4orf33, C4orf36, C4orf46, C5AR1, C5AR2, C5orf15, C5orf22, C5orf24, C5orf34, C5orf47, C5orf52, C5orf58, C5orf63, C6orf120,
C6orf132, C6orf136, C6orf141, C6orf47, C6orf52, C6orf58, C6orf62, C6orf89, C7orf25, C7orf57, C7orf78, C8G, C8orf33, C8orf34, C8orf44, C8orf48, C8orf58, C8orf74, C8orf76, C8orf82, C8orf88, C9, C9orf152, C9orf163, C9orf40,
C9orf43, C9orf50, C9orf72, C9orf78, C9orf85, CA1, CA10, CA11, CA12, CA13, CA14, CA2, CA4, CA5A, CA5B, CA5BP1, CA7, CA8, CA9, CAAP1, CAB39, CAB39L, CABIN1, CABLES1, CABLES2,
CABP1, CABP1-DT, CABP5, CABP7-DT, CABYR, CACFD1, CACHD1, CACNA1A, CACNA1D, CACNA1E, CACNA1G, CACNA1H, CACNA2D1, CACNA2D2, CACNA2D3, CACNA2D4, CACNB1, CACNB2, CACNB3, CACNB4, CACNG6, CACNG7, CACNG8, CACTIN, CACTIN-AS1,
CACUL1, CACYBP, CACYBPP3, CAD, CADM1, CADM2, CADM3, CADM4, CADPS2, CAGE1, CALB1, CALB2, CALCB, CALCOCO1, CALCOCO2, CALCR, CALCRL, CALD1, CALHM2, CALHM6, CALM1, CALM2, CALM3, CALML4, CALML5,
CALR, CALR3, CALU, CALY, CAMK1, CAMK1D, CAMK2B, CAMK2D, CAMK2G, CAMK2N1, CAMK2N2, CAMK4, CAMKK1, CAMKK2, CAMKMT, CAMKV, CAMLG, CAMP, CAMSAP1, CAMSAP2, CAMSAP3, CAMTA1, CAMTA2, CAND1, CAND2,
CANT1, CANX, CAP1, CAP1P2, CAP2, CAPG, CAPN1, CAPN1-AS1, CAPN10, CAPN10-DT, CAPN12, CAPN14, CAPN15, CAPN2, CAPN3, CAPN5, CAPN7, CAPN8, CAPNS1, CAPRIN1, CAPRIN2, CAPS2, CAPZA1, CAPZA2, CAPZB,
CARD10, CARD11, CARD14, CARD19, CARD6, CARD8, CARD8-AS1, CARD9, CARF, CARHSP1, CARHSP1-DT, CARM1, CARMIL1, CARMIL2, CARMIL2P1, CARMIL3, CARNMT1, CARNS1, CARS1, CARS2, CASC11, CASC2, CASC3, CASC9, CASD1,
CASK, CASKIN1, CASKIN2, CASP10, CASP2, CASP3, CASP4, CASP4LP, CASP5, CASP6, CASP7, CASP8, CASP8AP2, CASP9, CAST, CASTOR1, CASTOR2, CASTOR3P, CASZ1, CAT, CATIP-AS1, CATSPER1, CATSPER2P1, CATSPERD, CATSPERE,
CATSPERG, CATSPERQ, CATSPERT, CATSPERZ, CAV1, CAV2, CAV2-DT, CAVIN1, CAVIN3, CAVIN4, CBARP, CBFA2T2, CBFA2T3, CBFB, CBL, CBLB, CBLC, CBLL1, CBLL1-AS1, CBLN1, CBLN2, CBLN3, CBLN4, CBR1, CBR3-AS1,
CBR4, CBX1, CBX2, CBX3, CBX3P2, CBX4, CBX5, CBX6, CBX7, CBX8, CBY1, CBY3, CC2D1A, CC2D1B, CC2D2B, CCAR1, CCAR2, CCDC102A, CCDC102B, CCDC106, CCDC107, CCDC110, CCDC112, CCDC116, CCDC117,
CCDC12, CCDC120, CCDC121, CCDC122, CCDC124, CCDC125, CCDC126, CCDC127, CCDC13, CCDC13-AS2, CCDC134, CCDC136, CCDC137, CCDC138, CCDC14, CCDC140, CCDC142, CCDC144NL, CCDC146, CCDC148, CCDC15, CCDC150, CCDC152, CCDC154, CCDC157,
CCDC159, CCDC162P, CCDC163, CCDC166, CCDC167, CCDC169, CCDC169-SOHLH2, CCDC17, CCDC170, CCDC171, CCDC174, CCDC175, CCDC178, CCDC18, CCDC182, CCDC183, CCDC183-AS1, CCDC184, CCDC186, CCDC187, CCDC191, CCDC192, CCDC196, CCDC198, CCDC22,
CCDC24, CCDC25, CCDC28A, CCDC28A-AS1, CCDC28B, CCDC3, CCDC30, CCDC32, CCDC33, CCDC33-AS1, CCDC34, CCDC38, CCDC39-AS1, CCDC40, CCDC42, CCDC43, CCDC47, CCDC51, CCDC57, CCDC59, CCDC6, CCDC61, CCDC62, CCDC63, CCDC66,
CCDC68, CCDC69, CCDC7, CCDC70, CCDC71, CCDC71L, CCDC73, CCDC74A, CCDC74B, CCDC74BP1, CCDC77, CCDC78, CCDC8, CCDC80, CCDC82, CCDC83, CCDC85A, CCDC85C, CCDC86, CCDC86-AS1, CCDC86P2, CCDC87, CCDC88A, CCDC88B, CCDC88C,
CCDC88C-DT, CCDC9, CCDC90B, CCDC91, CCDC92, CCDC92B, CCDC93, CCDC97, CCDC9B, CCER1, CCHCR1, CCK, CCL17, CCL2, CCL20, CCL22, CCL24, CCL25, CCL27, CCL28, CCL3, CCL3-AS1, CCL4L2, CCL5, CCL5-AS1,
CCM2, CCM2L, CCN1, CCN2, CCN3, CCNA1, CCNA2, CCNB1, CCNB1IP1, CCNB2, CCNB3, CCNC, CCND1, CCND2, CCND2-AS1, CCND3, CCNDBP1, CCNE1, CCNE2, CCNF, CCNG1, CCNG1P1, CCNG2, CCNH, CCNI,
CCNI2, CCNJ, CCNJL, CCNK, CCNL1, CCNL2, CCNO, CCNO-DT, CCNP, CCNQ, CCNT1, CCNT2, CCNY, CCNYL1, CCP110, CCPG1, CCR1, CCR10, CCR4, CCR5AS, CCR6, CCR7, CCRL2, CCS, CCSAP,
CCSER2, CCT2, CCT3, CCT4, CCT5, CCT6A, CCT6B, CCT6P1, CCT6P3, CCT7, CCT8, CCZ1, CCZ1B, CCZ1P1, CD101-AS1, CD109, CD109-AS1, CD151, CD160, CD163L1, CD164, CD164L2, CD19, CD1C, CD200,
CD200R1L, CD207, CD209, CD22, CD226, CD24, CD244, CD247, CD248, CD27, CD27-AS1, CD274, CD276, CD28, CD2AP, CD2BP2, CD300A, CD300C, CD300LF, CD300LG, CD302, CD320, CD33, CD34, CD37,
CD3D, CD3E, CD4, CD40, CD44, CD46, CD46P1, CD47, CD48, CD52, CD53, CD55, CD58, CD59, CD6, CD63, CD63-AS1, CD68, CD7, CD70, CD72, CD74, CD79A, CD79B, CD80,
CD81, CD81-AS1, CD82, CD83, CD8A, CD9, CD93, CD99, CD99L2, CD99P1, CDA, CDADC1, CDAN1, CDC123, CDC14A, CDC14B, CDC16, CDC20, CDC20-DT, CDC20B, CDC23, CDC25A, CDC25B, CDC25C, CDC26,
CDC27, CDC34, CDC37, CDC37L1, CDC37L1-DT, CDC40, CDC42, CDC42BPA, CDC42BPB, CDC42BPG, CDC42EP1, CDC42EP2, CDC42EP3, CDC42EP4, CDC42EP5, CDC42P1, CDC42SE1, CDC42SE2, CDC45, CDC50A, CDC50B, CDC5L, CDC6, CDC7, CDC73,
CDCA2, CDCA3, CDCA4, CDCA5, CDCA7, CDCA7L, CDCA8, CDCP1, CDCP2, CDH1, CDH11, CDH13-AS2, CDH15, CDH17, CDH2, CDH20, CDH22, CDH23, CDH24, CDH26, CDH7, CDHR1, CDHR2, CDHR3, CDHR5,
CDIN1, CDIP1, CDIPT, CDIPTOSP, CDK1, CDK10, CDK11A, CDK11B, CDK12, CDK13, CDK14, CDK16, CDK17, CDK18, CDK19, CDK2, CDK20, CDK2AP1, CDK2AP2, CDK3, CDK4, CDK5, CDK5R1, CDK5R2, CDK5RAP1,
CDK5RAP2, CDK5RAP3, CDK6, CDK6-AS1, CDK7, CDK8, CDK9, CDKAL1, CDKL1, CDKL3, CDKL4, CDKL5, CDKN1A, CDKN1B, CDKN1C, CDKN2A, CDKN2AIP, CDKN2B, CDKN2B-AS1, CDKN2C, CDKN2D, CDKN3, CDNF, CDON, CDPF1,
CDR2, CDR2-DT, CDR2L, CDRT15P3, CDS1, CDS2, CDSN, CDT1, CDV3, CDX1, CDX2, CDYL, CDYL-AS1, CDYL2, CEACAM1, CEACAM16-AS1, CEACAM19, CEACAM21, CEACAM22P, CEACAM7, CEBPA, CEBPA-DT, CEBPB, CEBPB-AS1, CEBPD,
CEBPE, CEBPG, CEBPZ, CEBPZOS, CECR2, CECR3, CELF1, CELF2, CELF3, CELF4, CELF5, CELF6, CELSR1, CELSR2, CELSR3, CEMIP, CEMIP2, CEMP1, CENATAC, CEND1, CENPA, CENPB, CENPBD1P, CENPC, CENPE,
CENPF, CENPH, CENPI, CENPK, CENPL, CENPM, CENPN, CENPO, CENPP, CENPQ, CENPS, CENPS-CORT, CENPT, CENPU, CENPV, CENPW, CENPX, CEP104, CEP112, CEP120, CEP126, CEP128, CEP131, CEP135, CEP15,
CEP152, CEP162, CEP164, CEP170, CEP170B, CEP19, CEP192, CEP192P1, CEP20, CEP250, CEP290, CEP295, CEP350, CEP41, CEP43, CEP44, CEP55, CEP57, CEP57L1, CEP63, CEP68, CEP70, CEP72, CEP76, CEP78,
CEP83, CEP83-DT, CEP85, CEP85L, CEP89, CEP95, CEP97, CEPT1, CERCAM, CERK, CEROX1, CERS1, CERS2, CERS3, CERS4, CERS5, CERS6, CERT1, CES2, CES3, CES4A, CETN1, CETN2, CETN3, CETN3-AS1,
CETP, CFAP100, CFAP100-DT, CFAP119, CFAP126, CFAP144, CFAP157, CFAP161, CFAP184, CFAP20, CFAP206, CFAP20DC, CFAP210, CFAP221, CFAP251, CFAP263, CFAP276, CFAP298, CFAP298-TCP10L, CFAP299, CFAP300, CFAP36, CFAP410, CFAP418, CFAP418-AS1,
CFAP43, CFAP44, CFAP45, CFAP46, CFAP52, CFAP53, CFAP54, CFAP57, CFAP58, CFAP58-DT, CFAP61, CFAP65, CFAP65-AS1, CFAP68, CFAP69, CFAP69P1, CFAP70, CFAP73, CFAP74, CFAP77, CFAP90, CFAP92, CFAP95, CFAP95-DT, CFAP96,
CFAP97, CFAP97D2, CFAP99, CFB, CFDP1, CFH, CFHR3, CFL1, CFL1P1, CFL2, CFLAR, CFLAR-AS1, CFP, CFTR, CGAS, CGB1, CGB2, CGB7, CGGBP1, CGN, CGNL1, CGREF1, CGRRF1, CH25H, CHAC1,
CHAC2, CHAD, CHAF1A, CHAF1B, CHAMP1, CHCHD1, CHCHD10, CHCHD2, CHCHD2P5, CHCHD3, CHCHD4, CHCHD5, CHCHD6, CHCHD7, CHCT1, CHD1, CHD1L, CHD2, CHD3, CHD4, CHD5, CHD6, CHD7, CHD8, CHD9,
CHD9NB, CHDH, CHEK1, CHEK2, CHERP, CHFR, CHGA, CHI3L1, CHI3L2, CHIC1, CHIC2, CHID1, CHILL1, CHIT1, CHKA, CHKB, CHKB-CPT1B, CHKB-DT, CHL1, CHLSN, CHM, CHML, CHMP1A, CHMP1B, CHMP1B2P,
CHMP2A, CHMP2B, CHMP3, CHMP4A, CHMP4B, CHMP4C, CHMP5, CHMP6, CHMP7, CHN1, CHN2, CHORDC1, CHP1, CHP2, CHPF, CHPF2, CHPT1, CHRAC1, CHRD, CHRM1, CHRM1-AS1, CHRM3, CHRM3-AS2, CHRNA1, CHRNA3,
CHRNA4, CHRNA5, CHRNA6, CHRNA7, CHRNB1, CHRNB2, CHRNB4, CHRNE, CHROMR, CHST1, CHST10, CHST11, CHST12, CHST13, CHST14, CHST15, CHST2, CHST7, CHST8, CHST9, CHSY1, CHSY3, CHTF18, CHTF8, CHTOP,
CHUK, CHURC1, CHURC1-FNTB, CIAO1, CIAO2A, CIAO2B, CIAO3, CIAPIN1, CIART, CIB1, CIB2, CIB3, CIB4, CIBAR1, CIBAR1-DT, CIC, CIDEA, CIDEB, CIDECP1, CIITA, CILK1, CILP, CILP2, CIMAP1B, CIMAP1C,
CIMAP2, CIMAP3, CIMIP1, CIMIP2C, CIMIP5, CIMIP6, CINP, CIP2A, CIPC, CIR1P3, CIRBP, CIRBP-AS1, CIRSR, CISD1, CISD2, CISD3, CISH, CISTR, CIT, CITED1, CITED2, CITED4, CIZ1, CKAP2, CKAP2-DT,
CKAP2L, CKAP4, CKAP5, CKB, CKLF, CKLF-CMTM1, CKMT2-AS1, CKS1B, CKS2, CLASP1, CLASP2, CLASRP, CLBA1, CLCC1, CLCF1, CLCN1, CLCN2, CLCN3, CLCN4, CLCN6, CLCN7, CLCNKB, CLDN1, CLDN10, CLDN11,
CLDN12, CLDN14, CLDN14-AS1, CLDN15, CLDN16, CLDN19, CLDN2, CLDN23, CLDN3, CLDN4, CLDN5, CLDN6, CLDN7, CLDN9, CLDND1, CLDND2, CLEC11A, CLEC12A, CLEC16A, CLEC17A, CLEC2D, CLEC2L, CLEC4D, CLEC4G, CLEC4GP1,
CLEC4OP, CLEC7A, CLECL1P, CLGN, CLHC1, CLIC1, CLIC3, CLIC4, CLIC5, CLINT1, CLIP1, CLIP2, CLIP3, CLIP4, CLK1, CLK2, CLK3, CLK4, CLLU1-AS1, CLMB, CLMN, CLMP, CLN3, CLN5, CLN6,
CLN8, CLN8-AS1, CLNK, CLNS1A, CLOCK, CLP1, CLPB, CLPP, CLPS, CLPSL1, CLPSL2, CLPTM1, CLPTM1L, CLPX, CLRN3, CLSPN, CLSTN1, CLSTN3, CLTA, CLTB, CLTC, CLTCL1, CLU, CLUH, CLUHP3,
CLUL1, CLVS1, CLVS2, CLYBL, CMAHP, CMAS, CMBL, CMC1, CMC1P2, CMC2, CMC4, CMIP, CMKLR2, CMPK1, CMPK2, CMTM2, CMTM3, CMTM4, CMTM6, CMTM7, CMTM8, CMTR1, CMTR2, CMYA5, CNBD1,
CNBD2, CNBP, CNDP2, CNEP1R1, CNGA1, CNGA4, CNGB1, CNGB3, CNIH1, CNIH2, CNIH3, CNIH3-AS2, CNIH4, CNKSR1, CNKSR2, CNMD, CNN1, CNN2, CNN3, CNNM2, CNNM3, CNNM4, CNOT1, CNOT10, CNOT11,
CNOT12, CNOT2, CNOT3, CNOT4, CNOT6, CNOT6L, CNOT7, CNOT8, CNOT9, CNP, CNPPD1, CNPY1, CNPY2, CNPY3, CNPY4, CNR1, CNR2, CNRIP1, CNST, CNTD1, CNTFR, CNTLN, CNTN2, CNTN3, CNTN4,
CNTN5, CNTNAP1, CNTNAP2, CNTNAP5, CNTNAP5-DT, CNTRL, CNTROB, COA1, COA3, COA4, COA5, COA6, COA6-AS1, COA7, COA8, COASY, COBL, COBLL1, COCH, COG1, COG2, COG3, COG4, COG5, COG6,
COG7, COG8, COIL, COL11A2, COL12A1, COL13A1, COL14A1, COL16A1, COL17A1, COL18A1, COL19A1, COL1A1, COL1A2, COL20A1, COL21A1, COL22A1, COL23A1, COL24A1, COL25A1, COL25A1-DT, COL26A1, COL27A1, COL2A1, COL3A1, COL4A1,
COL4A2, COL4A2-AS1, COL4A3, COL4A4, COL4A5, COL4A6, COL5A1, COL5A3, COL6A1, COL6A2, COL6A3, COL6A4P1, COL7A1, COL8A1, COL8A2, COL9A2, COL9A3, COLCA1, COLEC11, COLEC12, COLGALT1, COMMD1, COMMD10, COMMD2, COMMD3,
COMMD3-BMI1, COMMD4, COMMD5, COMMD6, COMMD7, COMMD8, COMMD9, COMT, COMTD1, COP1, COP1P1, COPA, COPB1, COPB2, COPB2-DT, COPE, COPG1, COPG2, COPRS, COPS2, COPS3, COPS4, COPS5, COPS6, COPS7A,
COPS7B, COPS8, COPS8-DT, COPS9, COPZ1, COPZ2, COQ10A, COQ10B, COQ2, COQ3, COQ4, COQ5, COQ6, COQ7, COQ7-DT, COQ8A, COQ8B, COQ9, CORIN, CORO1A, CORO1B, CORO1C, CORO2A, CORO2B, CORO6,
CORO7, CORO7-PAM16, COSMOC, COTL1, COX10, COX10-DT, COX11, COX14, COX15, COX16, COX17, COX18, COX19, COX20, COX4I1, COX4I2, COX5A, COX5B, COX5BP2, COX6A1, COX6A2, COX6B1, COX6B2, COX6C, COX7A1,
COX7A2, COX7A2L, COX7B, COX7C, COX7CP3, COX8A, COXFA4, COXFA4L2, COXFA4L3, COXFA4P4, CP, CPA3, CPA4, CPAMD8, CPAMD8P1, CPAP, CPB1, CPB2-AS1, CPD, CPE, CPEB1, CPEB1-AS1, CPEB2, CPEB2-DT, CPEB3,
CPEB4, CPLANE1, CPLANE2, CPLX1, CPLX2, CPLX3, CPLX4, CPM, CPN1, CPN2, CPNE1, CPNE2, CPNE3, CPNE4, CPNE5, CPNE6, CPNE7, CPNE8, CPNE9, CPOX, CPPED1, CPQ, CPS1, CPSF1, CPSF2,
CPSF3, CPSF4, CPSF4L, CPSF6, CPSF7, CPT1A, CPT1B, CPT1C, CPT2, CPTP, CPVL, CPXM1, CPXM2, CPZ, CR1, CR1L, CR2, CR559946.1, CR848007.1, CRABP1, CRABP2, CRACD, CRACDL, CRACR2A, CRACR2B,
CRADD, CRAMP1, CRAT, CRB3, CRBN, CRCP, CREB1, CREB3, CREB3L1, CREB3L2, CREB3L2-AS1, CREB3L3, CREB3L4, CREB5, CREBBP, CREBL2, CREBRF, CREBZF, CREG1, CREG2, CRELD1, CRELD2, CREM, CRHBP, CRHR1,
CRIM1, CRIM1-DT, CRIP1, CRIP2, CRIP3, CRIPT, CRIPTO, CRISP2, CRISP3, CRISPLD2, CRK, CRKL, CRLF1, CRLF2, CRLF3, CRLS1, CRMP1, CRNKL1, CROCC, CROCCP2, CROT, CRPPA, CRPPA-AS1, CRTAC1, CRTAP,
CRTC1, CRTC2, CRTC3, CRTC3-AS1, CRY1, CRY2, CRYAB, CRYBA2, CRYBB2P1, CRYBG1, CRYBG2, CRYBG3, CRYGEP, CRYL1, CRYM, CRYZ, CRYZL1, CRYZL2P, CRYZL2P-SEC16B, CS, CSAD, CSAG1, CSAG4, CSDC2, CSDE1,
CSE1L, CSE1L-DT, CSF1, CSF1R, CSF2, CSF2RA, CSF2RB, CSF3, CSF3R, CSGALNACT1, CSGALNACT2, CSGALNACT2-DT, CSH2, CSK, CSKMT, CSMD1, CSMD3, CSNK1A1, CSNK1A1L, CSNK1D, CSNK1E, CSNK1G1, CSNK1G2, CSNK1G3, CSNK2A1,
CSNK2A2, CSNK2B, CSPG4, CSPG5, CSPP1, CSRNP1, CSRNP2, CSRNP3, CSRP1, CSRP1-AS1, CSRP2, CST13P, CST3, CST7, CST9, CSTA, CSTB, CSTF1, CSTF2, CSTF2T, CSTF3, CSTF3-DT, CSTPP1, CT45A1, CT45A10,
CT55, CT62, CT66, CT69, CT70, CT75, CT83, CTB-30L5.1, CTBP1, CTBP1-DT, CTBP2, CTBS, CTC1, CTCF, CTCFL, CTDNEP1, CTDP1, CTDP1-DT, CTDSP1, CTDSP2, CTDSPL, CTDSPL2, CTF1, CTF2P, CTH,
CTHRC1, CTIF, CTNNA1, CTNNA1-AS1, CTNNA2, CTNNAL1, CTNNB1, CTNNBIP1, CTNNBL1, CTNND1, CTNND2, CTNS, CTPS1, CTPS2, CTR9, CTRL, CTSA, CTSB, CTSC, CTSD, CTSF, CTSH, CTSK, CTSO, CTSS,
CTSV, CTSW, CTSZ, CTTN, CTTNBP2, CTTNBP2NL, CTU1, CTU2, CTXN1, CTXN2, CTXND1, CU104787.1, CUEDC1, CUEDC2, CUL1, CUL2, CUL3, CUL4A, CUL4B, CUL5, CUL7, CUL9, CUTA, CUTALP, CUTC,
CUX1, CWC15, CWC22, CWC25, CWC27, CWF19L1, CWF19L2, CWH43, CXADR, CXCL1, CXCL12, CXCL16, CXCL2, CXCL3, CXCL6, CXCL8, CXCR3, CXCR4, CXorf38, CXorf58, CXXC1, CXXC4, CXXC5, CYB561, CYB561A3,
CYB561D1, CYB561D2, CYB5A, CYB5B, CYB5D1, CYB5D2, CYB5R1, CYB5R2, CYB5R3, CYB5R4, CYB5R5, CYBA, CYBC1, CYBRD1, CYC1, CYCS, CYFIP1, CYFIP2, CYGB, CYLD, CYP1A1, CYP1B1, CYP1B1-AS1, CYP20A1, CYP24A1,
CYP26A1, CYP26B1, CYP27A1, CYP27B1, CYP27C1, CYP2AB1P, CYP2B6, CYP2B7P, CYP2C18, CYP2D6, CYP2E1, CYP2R1, CYP2S1, CYP2T1P, CYP2U1, CYP2U1-AS1, CYP2W1, CYP39A1, CYP3A43, CYP3A5, CYP46A1, CYP4A11, CYP4F11, CYP4F12, CYP4F2,
CYP4F22, CYP4F26P, CYP4F3, CYP4F36P, CYP4F8, CYP4V2, CYP51A1, CYP51A1-AS1, CYP7B1, CYREN, CYRIA, CYRIB, CYS1, CYSLTR2, CYSRT1, CYSTM1, CYTH1, CYTH2, CYTH3, CYTH4, CYTIP, CYTL1, CYYR1, CZIB, CZIB-DT,
D2HGDH, DAAM1, DAAM2, DAAM2-AS1, DAB1, DAB2, DAB2IP, DACH1, DACH2, DACT1, DACT3, DACT3-AS1, DAD1, DAG1, DAGLA, DAGLB, DALRD3, DANCR, DAND5, DANT2, DAO, DAP, DAP-DT, DAP3, DAPK1,
DAPK2, DAPK2-AS1, DAPK3, DAPP1, DARS1, DARS1-AS1, DARS2, DAXX, DAZAP1, DAZAP2, DAZL, DBF4, DBF4B, DBI, DBIL5P, DBN1, DBNDD1, DBNDD2, DBNL, DBP, DBR1, DBT, DBX2, DCAF1, DCAF11,
DCAF12, DCAF12L2, DCAF13, DCAF15, DCAF16, DCAF17, DCAF4, DCAF4L2, DCAF5, DCAF6, DCAF7, DCAF8, DCAKD, DCBLD1, DCBLD2, DCDC1, DCDC2, DCDC2B, DCDC2C, DCHS2, DCK, DCLK1, DCLK2, DCLRE1A, DCLRE1B,
DCLRE1C, DCN, DCP1A, DCP1B, DCP2, DCPH1, DCPS, DCTD, DCTN1, DCTN2, DCTN3, DCTN4, DCTN5, DCTN6, DCTN6-DT, DCTPP1, DCUN1D1, DCUN1D2, DCUN1D3, DCUN1D4, DCUN1D5, DCXR, DCXR-DT, DDA1, DDAH1,
DDAH2, DDB1, DDB2, DDHD1, DDHD1-DT, DDHD2, DDI2, DDIAS, DDIT3, DDIT4, DDIT4-AS1, DDIT4L, DDN-AS1, DDO, DDOST, DDR1, DDR2, DDRGK1, DDX1, DDX10, DDX11, DDX11-AS1, DDX11L10, DDX11L2, DDX11L5,
DDX17, DDX18, DDX19A, DDX19A-DT, DDX19B, DDX20, DDX21, DDX23, DDX24, DDX25, DDX27, DDX28, DDX31, DDX39A, DDX39B, DDX39B-AS1, DDX3X, DDX3Y, DDX41, DDX42, DDX46, DDX47, DDX49, DDX5, DDX50,
DDX51, DDX52, DDX53, DDX54, DDX55, DDX55P1, DDX56, DDX59, DDX59-AS1, DDX6, DDX60L, DEAF1, DECR1, DECR2, DEDD, DEDD2, DEF6, DEF8, DEFB124, DEGS1, DEGS2, DEK, DELE1, DELEC1, DEMA1,
DENND10, DENND11, DENND1A, DENND1B, DENND1C, DENND2A, DENND2B, DENND2C, DENND2D, DENND3, DENND3-AS1, DENND4A, DENND4B, DENND4C, DENND5A, DENND5B, DENND5B-AS1, DENND6A, DENND6A-DT, DENND6B, DENR, DEPDC1, DEPDC1-AS1, DEPDC1B, DEPDC4,
DEPDC5, DEPDC7, DEPP1, DEPTOR, DERA, DERL1, DERL2, DERL3, DES, DESI1, DESI2, DET1, DEUP1, DEXI, DFFA, DFFB, DGAT1, DGAT2, DGAT2-DT, DGCR10, DGCR2, DGCR6L, DGCR8, DGKA, DGKD,
DGKE, DGKG, DGKH, DGKI, DGKQ, DGKZ, DGLUCY, DGUOK, DGUOK-AS1, DHCR24, DHCR7, DHCR7-DT, DHDDS, DHDH, DHFR, DHFR2, DHH, DHH-AS1, DHODH, DHPS, DHRS1, DHRS11, DHRS12, DHRS13, DHRS2,
DHRS3, DHRS4, DHRS4-AS1, DHRS4L1, DHRS4L2, DHRS7, DHRS7B, DHRS9, DHTKD1, DHX15, DHX16, DHX29, DHX30, DHX32, DHX33, DHX34, DHX35, DHX36, DHX37, DHX38, DHX40, DHX57, DHX58, DHX8, DHX9,
DIABLO, DIAPH1, DIAPH1-AS1, DIAPH2, DIAPH2-AS1, DIAPH3, DICER1, DICER1-AS1, DIDO1, DIMT1, DIO3, DIO3OS, DIP2A, DIP2B, DIP2C, DIP2C-AS1, DIPK1A, DIPK1B, DIPK2A, DIRAS1, DIRAS2, DIRC3, DIS3, DIS3L, DIS3L-AS1,
DIS3L2, DISC1, DISP2, DISP3, DIXDC1, DKC1, DKFZP434A062, DKK1, DKK2, DKK2-AS2, DKKL1, DLAT, DLC1, DLD, DLEC1, DLEU1-AS1, DLEU2, DLG1, DLG1-AS1, DLG2, DLG3, DLG3-AS1, DLG4, DLG5, DLGAP1,
DLGAP2, DLGAP4, DLGAP4-AS1, DLGAP5, DLK1, DLK2, DLL1, DLL3, DLL4, DLST, DLX1, DLX2, DLX2-DT, DLX3, DLX4, DLX5, DLX6, DMAC2, DMAC2L, DMAP1, DMC1, DMGDH, DMKN, DMP1-AS1, DMPK,
DMRT1, DMRT2, DMRT3, DMRTA1, DMRTA2, DMRTB1, DMRTC2, DMTF1, DMTF1-AS1, DMTN, DMWD, DMXL1, DMXL2, DNA2, DNAAF1, DNAAF10, DNAAF11, DNAAF19, DNAAF2, DNAAF3, DNAAF3-AS1, DNAAF4, DNAAF4-CCPG1, DNAAF5, DNAAF6
